Myopathy, Actin, Congenital, with Excess of Thin Myofilaments
Homo sapiens, Rat Genome Database disease ontology annotations

Identifier: DOID:9003151
Parent terms: is a nemaline myopathy
Evidence codes: IAGP association of genotype and phenotype

Genes annotated directly (1):
- ACTA1 (actin alpha 1, skeletal muscle): IAGP from ClinVar PMID:10508519; IAGP from ClinVar PMID:10528865; IAGP from ClinVar PMID:12921789; 10 more
